# NOS1

Organism: Homo sapiens
Source: Harmonizome dataset DepMap CRISPR Gene Dependency
Set type: cell line
Association: gene-cell line associations by sensitivity of cell line to gene knockdown
Measurement: relative cell proliferation

nitric oxide synthase 1 (neuronal). The protein encoded by this gene belongs to the family of nitric oxide synthases, which synthesize nitric oxide from L-arginine. Nitric oxide is a reactive free radical, which acts as a biologic mediator in several processes, including neurotransmission, and antimicrobial and antitumoral activities. In the brain and peripheral nervous system, nitric oxide displays many properties of a neurotransmitter, and has been implicated in neurotoxicity associated with stroke and neurodegenerative diseases, neural regulation of smooth muscle, including peristalsis, and penile erection. This protein is ubiquitously expressed, with high level of expression in skeletal muscle. Multiple transcript variants that differ in the 5' UTR have been described for this gene but the full-length nature of these transcripts is not known. Additionally, alternatively spliced transcript variants encoding different isoforms (some testis-specific) have been found for this gene.[provided by RefSeq, Feb 2011] (NCBI Entrez Gene Database, 4842)

Genes (901):
SDK1, FMO4, IQCJ, TRIM7, HOXA4, NRG3, FMNL2, OLAH, USP22, ADPRH, LINGO2, ACSM4, LRRC14, PNPLA5, CBR1, CPEB2, APOL5, KCNA1, HTR1D, TGFBR3L, MYF6, SATB2, ROBO2, VSTM2B, ATG4D,
ZNF474, LAMC1, BIK, MSC, PORCN, TMEM163, KLHL35, ATP2A3, SPIRE2, ROR1, EMC10, FAM89A, MSH3, ZBED4, FBXL2, OR4D11, REC114, LORICRIN, IL5, HMOX2, NTHL1, FNDC1, AOPEP, COBL, ETAA1,
FGF18, CCDC14, MAGEB16, C1GALT1, ANKRD13D, CLCN6, SP7, FBXO15, CUL4A, SLC12A5, EVC, CLDN12, OR8G5, ACTL10, TLR1, STYXL1, RNF151, KLHL2, PHYH, TMEM138, TMEM184B, SPR, RNF146, PPP1R14C, DNAJA4,
MSRB1, TMEM108, RBMS2, FGD5, TOR1A, ZBTB7C, INSC, GDF10, FAHD1, OR9I1, CSHL1, CRYAA, MLH1, CD40, LRRC41, BCAM, MEGF10, OIT3, CIMIP2C, MAP2K4, MYPOP, PRAMEF12, SLC16A10, TMC8, FAM131C,
DSC2, SLC45A1, CD1D, METTL24, SYNGAP1, TASOR, ALKBH4, HK3, CHST14, CDK15, P2RX2, IGF2, ZDHHC22, TRIM33, CCDC27, IL2RB, SLC22A3, PLA2G2A, GGACT, BID, SOWAHB, ITK, CAPN1, PHKG2, HRH3,
MTNAP1, PCDHGA9, UGT1A8, AHR, CRACR2A, SLC17A7, KCNK4, MANEAL, SRPK2, HS6ST2, KIFC3, INHA, FEM1B, STARD8, MAST4, EPB41L5, LRFN5, CXCL16, RGS8, DDX50, POU5F2, CPLANE2, PPARA, SVEP1, GAA,
GABRE, HOXA10, GCNT2, IRS1, OR8B4, GDF15, TOR3A, ST3GAL3, RNF43, TMEM151A, IL21, CD300E, GMPR2, GCSAML, SLC12A8, CFAP92, CLTA, MCIDAS, TERF2IP, ZNF18, CACNG4, ADGRA2, ACHE, HDAC1, NUSAP1,
PRR35, PRRT1, C1QC, UHMK1, TBC1D22A, POFUT2, BNIP5, FNDC10, FAM110D, STX17, MEF2C, PHF19, HOXC8, HNMT, PLP1, JOSD1, GPR141, SHISAL1, ENPP4, ZNF75A, SLC5A11, SLITRK4, IGSF8, TTPAL, GALNT9,
ZNF34, DNAAF19, SLC44A2, BANF2, FBXO2, TMEM88, EFCAB12, ARMC3, NCS1, PEBP4, SLC10A3, LEMD1, MMP17, CRYBB2, IGF2R, CKM, SIX1, NF2, WNT6, KBTBD7, TRIM15, SIRT3, NSG1, GH2, TMEM106B,
NUCKS1, ODAD2, MYO5B, SPSB3, NXPH1, FOXE3, IL4, KCND3, HDAC6, DUOXA2, PAIP2B, CALHM6, SIGLEC8, TBC1D16, RUNX2, PARD6A, AMIGO3, C2CD4D, CNNM2, ARV1, GAS7, WFDC3, MGARP, GRID2IP, TMEM220,
WLS, PLEKHN1, DSP, CEP95, CEACAM16, BRI3BP, MBLAC2, SPACA9, SUB1, TPCN2, CYB561, TMEM132A, FBXO41, LIPN, BAMBI, IGSF23, CTNNAL1, PSME4, OGFR, CSPP1, SPATA31G1, ZNF549, SPACA4, ZNF713, SAA4,
PLPP7, GDF1, TSSK1B, TMEM239, LMF1, ACKR5, DPF1, REX1BD, RORB, OTP, TRIM60, PUS3, GABARAP, NEUROG1, RAP1GAP, TMED4, LGALS7, NCOA1, GLO1, SURF4, PLXNA3, SELENOH, TAPBP, ZC3H12A, DACH2,
SHISA9, FAM161A, TTLL12, ROPN1, STK24, PROM2, ZIC1, FAM184B, MMAA, ANK3, PRDX1, FMO2, PXMP4, PLA2G4D, FANCA, CNP, NFASC, PRKCZ, HACE1, WWOX, EDA, CBLN2, HSD11B1L, MFAP2, NXN,
ANGPTL6, CFAP69, AOC1, PATZ1, CSNK1A1L, CDC42BPG, EGFL7, TP53AIP1, DVL1, COX8C, MAML1, MOCS2, SACK1G, AKR7A2, FOXJ2, AGTR2, DMRTB1, SPECC1, IGSF21, HM13, WFDC10A, METTL25, RABAC1, DACT2, TBC1D21,
SEMA4F, PCSK4, HOXC5, RTN2, ABHD14A, PTGER2, GSDMD, SZRD1, AMH, MAP3K3, H1-7, TNFAIP8, TMC2, AVPI1, OR5B3, CYP2U1, GLI3, NHLH1, H2BC18, MAGEB10, SCARA5, ADGRF5, STEAP2, SMC1B, PRRC2B,
LYPD3, SH3TC1, NUDT16, CCNE1, CALY, DOP1B, RNF26, KIR3DL2, SWSAP1, SLX4IP, LMO1, EEF1A2, GPX8, CTNND2, TACSTD2, TRIM47, SYTL2, CYREN, TMEM131, TH, KRT83, THUMPD1, TCHH, MOK, MCF2L,
PIGV, BMPR1A, CHST1, CREG2, SALL3, OR4D5, CCDC124, PSG5, DBI, MYH14, FDCSP, RNF135, ZNF420, TTC21A, DEPP1, SLC25A34, WWC2, RAB22A, NRBP2, DYRK1A, MED16, FBXO31, MDFIC, SLC39A8, FEV,
RTL9, FANCF, PCP4, HERPUD2, REG1A, ARHGAP24, SFT2D1, FXR2, CARD18, UCHL1, NME3, DYNLL2, CCDC7, KCNH8, FBXO4, THAP10, ITPKB, IFT81, CLEC3B, TCHHL1, RGS20, CD8A, GNAQ, MOS, CYP3A5,
ERP29, TPP1, IFNA7, SPATA12, OR51A4, GSPT2, S100A6, GPD2, CHAMP1, LRRN1, RFXANK, C9orf40, HADHB, C19orf33, SIVA1, MYPN, EPB42, KLF13, ALOX5, TFPT, FZD2, SPTLC2, PCDHB5, ZIC5, CASP9,
PGBD4, MYOT, FCGR2B, TMEM245, PRND, WDR27, LRRTM1, OR10R2, SUV39H2, GRM7, MMP25, DNAJB11, TEX46, PLA2G5, IP6K3, PGAM5, POFUT4, HOXB9, CLIC1, FBXO6, GPR87, DIP2B, PCM1, SERTAD2, PINK1,
ABCB1, PTPRF, LDHD, CACNA1S, DCBLD1, GPANK1, LRRC23, ADAMTS12, ZAR1, PTGER3, POC1B, GLRX2, CCT8L2, SP9, TMPRSS9, SMAP1, AKAP3, GPATCH2, TAF4, ARPC5, ARTN, HLTF, TMEM204, ZDHHC16, WRN,
DRC11, ZNF548, TOP3B, KIRREL1, ZFP1, UGGT2, COL5A1, TUBG2, ABHD4, DYNC2I2, EEF1AKMT3, IDH3G, BCDIN3D, SH2D3C, VWCE, KLHL31, RNF38, SETD1B, ANKRD45, SPHK1, MPV17L2, PCSK1N, CHRNG, LAPTM4B, ARAP1,
USP19, RNASE10, NUDT3, PICK1, ADAMTS9, CYP2J2, FBXO30, PAPLN, LMO7, BPIFB4, PTGER1, SLX4, FERMT3, CD163, IRF2BP1, PHLDB1, STK11, SEC14L5, IL17RB, MAGEB5, PROK2, POMT2, ATG3, TRAF5, PRDM13,
ACP7, HIPK1, ARL6IP6, SPMIP10, CALU, SOWAHC, MUC7, RGS4, EPHX4, GLYAT, PROCA1, NAF1, KIF13B, CHAD, COL8A1, GTPBP3, RBP7, MYCBPAP, SIRT5, C1orf226, ROS1, POFUT1, SH3PXD2A, TSLP, IL17A,
OR5A2, SELENOM, FSD1, ERMN, LRRC8A, ING1, WASHC3, HELQ, ANP32E, SYNPO, NRIP2, CAMTA1, WFDC8, ANKRD30B, MGA, L3HYPDH, SLC22A1, ABCD2, RBM15B, DMTF1, TRIM6, CYBB, PNPLA7, CDKL1, METTL23,
IGIP, NRSN1, LAMA4, COL18A1, CFAP107, PLA2G7, SMURF1, RASD2, NRSN2, SPATA2L, SUSD2, LDLRAD1, ADNP, MAGEB17, ACBD3, LAG3, NPHP3, FRY, RETNLB, TCF7L1, CCL3L3, KCNMA1, DCAF12, SIGMAR1, ISM2,
OR52N1, KCNJ14, CLEC2D, STK39, SLC29A2, SLC41A2, SUPT20H, TRMO, GAPT, NUDT15, HRNR, TMEM63C, MGAT2, TMUB1, ZNF587B, KAT6A, GCG, POC1A, OSCAR, KLHL30, ITPR1, DNAJB1, CBLIF, AIF1L, PRSS48,
ARL4A, GPR157, CBFB, FZR1, TFPI2, SETD3, NOX1, ZEB2, ADCK2, LTB4R, NMB, SPNS3, MEST, WDR19, PPP1R21, LAGE3, SNRPN, OR52B2, FAM167B, SIGLEC11, BTNL8, RWDD2B, LRRC17, S100Z, REC8,
LINGO1, SSTR5, RABL6, METTL5, MBIP, URAD, MAIP1, PFN3, C15orf61, PRDM6, RXFP3, LPO, TTC19, COL12A1, USP20, FANCE, PNMA8A, TAF15, SIAH1, IFNLR1, PLEKHG3, CPLANE1, FUT3, NUDT16L1, MYMK,
KCTD12, HSPA6, DLG2, CT47B1, DOT1L, SLC16A12, GGA1, ZFP90, EME1, PLIN4, NOD2, SWI5, OLIG2, LIN7C, GOLIM4, CHCHD6, PRR15, GPRC5B, SLC25A48, KRT39, GPD1, HNRNPUL2, DIPK1B, TMEM144, TMEM87A,
MYG1, PSPC1, HYAL2, TANK, SCARB1, SSTR3, RAB3IP, HTRA3, IQCF6, CLSTN1, HCRT, SPINK9, CORO6, MON2, PTPDC1, RCCD1, MKNK1, MYEOV, ATP6V1C2, SLC25A28, SFN, KCNA5, SPCS1, SLC9D1, ATN1,
NXPE3, POU4F3, HOXC6, CIMIP4, FSTL1, MAP3K4, CIDEB, ELMO3, KRT33A, PPL, HSF5, NIPAL2, GOLGA6B, AP1S2, FANCM, MAGIX, CALCB, PTPN21, GLS2, CD9, CEACAM7, PPP1R3E, TRIM23, LZTS2, CCS,
DNTT, TIGD7, TBL2, CYGB, CYP4F2, BCL9L, KMO, TMEM178A, OTUB2, SLC22A17, ITPR3, SLC4A1AP, DGUOK, KRTAP10-2, TECR, TIMMDC1, LEAP2, C6orf163, CD4, LHX5, POFUT3, RCOR2, ARAP3, TMEM35A, CFC1,
PNKD, CPNE1, RNF25, UTF1, FOXD2, IZUMO1, DCAF17, HPGD, MARCHF9, ZFHX4, EN1, TMEM45B, TMEM167B, CA6, MEDAG, PSTPIP1, PTPRU, SLC15A1, COL6A2, SMG8, S100A14, EXOC4, ZNF215, CA12, HS3ST3B1,
PIK3R4, PAQR3, MT1X, LYPLA2, PDCL, CLCN1, DEFB129, EPHX2, RC3H1, PSENEN, RRP36, GNA11, RILPL1, TDP1, SYNE3, MCEE, TADA1, DCST1, MS4A6E, LYPD4, KLHL29, LVRN, CMKLR2, BORCS8, SIGIRR,
ADH7, WNT1, DNAI2, DCST2, LTAP1, HLA-DPA1, ARFGAP1, ZSWIM3, IL17RC, NLRP10, MTMR7, LGALS12, MT1A, TMEM17, UBE2O, ARPIN, SPICE1, GP6, PPP1R35, NME4, RBPJL, ZNF687, ABR, OR7C1, WBP2,
DNAJC16

Link: https://depmap.org/portal/cell_line/ACH-002067
